cholesterol 24-hydroxylase activity
Gallus gallus, Gene Ontology annotations

Catalysis of the reaction: cholesterol + H+ + NADPH + O2 = (24S)-24-hydroxycholesterol + H2O + NADP+.

Identifier: GO:0033781
Parent terms: is a oxidoreductase activity, acting on paired donors, with incorporation or reduction of molecular oxygen, reduced flavin or flavoprotein as one donor, and incorporation of one atom of oxygen
Aspect: molecular function
Evidence codes: IBA biological aspect of ancestor; IEA electronic annotation

Genes annotated directly (1):
- CYP46A1 (cytochrome P450 family 46 subfamily A member 1): enables, IEA; IBA
